Organism: Pseudomonas aeruginosa PAO1
Source: Gene Ontology annotations
Aspect: molecular function
Further genes annotated only to more specific terms: 2116
Evidence codes: IDA direct assay; IEA electronic annotation; IMP mutant phenotype

Genes annotated directly (3):
- pvdJ (pyoverdine biosynthesis protein PvdJ): enables, IMP PMID:19854904; IEA
- pvdD (pyoverdine synthetase D): enables, IMP PMID:12700264; IMP PMID:15271355; IMP PMID:9770291; IEA
- pvdL (peptide synthase): enables, IDA PMID:12354233; IMP PMID:19854904; IDA PMID:21892836; IEA

Genes annotated directly: enables, IEA (279):
PA2949, PA3590, PA0656, vanA, ilvI, cls, PA3592, PA3806, phzF1, mdlC, rimK, PA1217, eddB, speC, PA1416, PA2462, PA2035, PA2108, alkA, PA2156, ambB, PA4916, leuA, PA2870, PA3682,
ilvE, glcE, folD, PA3139, PA4780, PA1188, speA, PA2181, thiD, PA0959, pchF, PA4121, glcB, hisB, PA4716, aruI, PA4875, alr, gatA, PA5522, PA2767, mobA, bioB, PA1628, PA4978,
ambE, cheZ, purB, edd, pdxY, maiA, ubiH, PA3004, ogt, PA4332, cysH, spuB, PA2098, pqqE, PA4392, cysM, moeB, hpcG, dadX, grx, PA1821, plsX, PA3177, PA4172, gshB,
PA4772, PA1021, PA2803, accC, pqsH, PA0318, PA2841, PA4841, tag, PA5177, PA4872, PA0169, coaC, PA2473, PA2086, murA, phnX, gcl, PA0745, PA0916, PA5089, PA0882, nadD, cobB, PA5508,
PA4128, glgB, pabC, PA5310, PA4774, PA3343, PA1306, fumC2, PA3980, PA3591, coaD, fumC1, PA2956, nirJ, catB, PA2040, PA1107, amn, PA1181, PA3429, PA1193, PA2557, PA3958, PA3733, PA2127,
PA3180, PA4722, PA1400, PA3506, PA1566, purN, glnA, rfaE, plcB, ispD, PA3356, PA1839, PA3500, PA5188, PA0669, PA2771, PA5487, PA0975, PA2726, PA3754, PA2974, PA3329, PA3994, PA1944, PA2471,
PA3327, PA2402, rtcA, pcaH, PA1629, uvrA, PA0883, PA3295, PA4843, PA4928, PA3026, PA2155, PA4178, fahA, PA0562, PA1345, PA4122, PA3464, PA0290, PA2229, speE, moaA2, PA4949, PA2583, PA5488,
cysD, PA5435, phhC, aspA, crc, PA1417, PA4536, atuE, cobQ, pqsL, PA2770, PA5093, sucD, PA4019, nth, PA4342, PA0338, xthA, poxB, PA2152, catA, guaB, PA4929, PA3053, ppiB,
purT, PA4140, pldA, PA4180, purE, moaA1, PA0041, arnA, prpB, mtlD, PA2103, liuC, dnaE, PA5005, PA5081, PA1748, aceA, PA0446, ribB, ldcA, cobC, sucC, PA1851, hutH, ddlA,
pbpA, pauA, PA3328, PA2216, lysA, gshA, argH, PA1367, gatB, hemN, PA4917, pcaG, pcaB, PA0861, wbpI, ilvD, PA3516, PA4339, PA3578, PA2069, mutY, lipA, PA3596, PA2072, purD,
PA0069, PA5384, PA3426, PA0847, PA0317, fadB, fmt, PA1240, PA3022, pgm, nrdG, pchE, liuE, aruH, glcD, PA4980, PA0829, PA3517, PA1346, PA4010, ada, polA, PA0704, spuI, PA0529,
PA0202, PA0386, PA3200, wspR

GO term: catalytic activity
Catalysis of a biochemical reaction at physiological temperatures. In biologically catalyzed reactions, the reactants are known as substrates, and the catalysts are naturally occurring macromolecular substances known as enzymes. Enzymes possess specific binding sites for substrates, and are usually composed wholly or largely of protein, but RNA that has catalytic activity (ribozyme) is often also regarded as enzymatic.
Identifier: GO:0003824
Synonyms: enzyme activity
Parent terms: is a molecular_function
Child terms with annotated genes: cyclase activity (6); oxidoreductase activity (575); transferase activity (709); hydrolase activity (755); lyase activity (187); isomerase activity (134); ligase activity (137); demethylase activity (1); peptidoglycan muralytic activity (18); catalytic activity, acting on a protein (297); catalytic activity, acting on a nucleic acid (251); deacylase activity (51); non-ribosomal peptide synthetase activity (1)
